# multivesicular body-lysosome fusion

Organism: Homo sapiens
Source: miEAA, miRPathDB GO Biological process mature

microRNAs (1):
- hsa-miR-9-5p
